# U5 snRNA 3'-end processing

Organism: Bos taurus
Source: Gene Ontology annotations
Aspect: biological process
Evidence codes: IBA biological aspect of ancestor

Any process involved in forming the mature 3' end of a U5 snRNA molecule.

Genes annotated directly (2):
- EXOSC8 (exosome component 8): involved in, IBA
- EXOSC9 (exosome component 9): involved in, IBA

Identifier: GO:0034476
Synonyms: U5 snRNA 3' end processing
Parent terms: is a snRNA 3'-end processing
